Organism: Homo sapiens
Source: DSigDB
Evidence: PubChem bioassay activity

Targets (2):
- CYP3A4 (cytochrome P450 family 3 subfamily A member 4): Potency 6.3096 uM
- SMN2 (survival of motor neuron 2, centromeric): Potency 12.5893 uM

Compound: Necrostatin-1
